GO term: pyrimidine deoxyribonucleoside salvage
Species: Escherichia coli K-12
Database: Gene Ontology annotations
Description: Any process that generates a pyrimidine deoxyribonucleoside from derivatives of it, without de novo synthesis.
Identifier: GO:0043099
Parent terms: is a pyrimidine nucleoside salvage; is a pyrimidine deoxyribonucleoside biosynthetic process
Aspect: biological process
Evidence codes: IGI genetic interaction

Genes annotated directly (1):
- dgt (dGTP triphosphohydrolase): acts upstream of or within, IGI with EcoCyc:EG11002 PMID:21736641
